# SERINC1

Organism: Homo sapiens
Source: Enrichr library BioPlex 2017
Set type: proteins that physically interact with the named protein or belong to its complex
Resource: http://bioplex.hms.harvard.edu/

Genes (20):
SLC1A5, GNB2, SLC2A12, LPAR1, TMEM63A, SPPL2B, HTR2C, SLC22A9, SYNE4, GPHRB, ADGRE5, VIPR2, LGALS3, SLC9A6, SLC22A16, IPPK, ADGRG5, NDUFV3, P2RY8, ASGR2
